succinate-semialdehyde dehydrogenase (NAD+) activity
Xenopus laevis, Gene Ontology annotations

Catalysis of the reaction: succinate semialdehyde + NAD+ + H2O = succinate + NADH + H+.

Identifier: GO:0004777
Parent terms: is a aldehyde dehydrogenase (NAD+) activity; is a succinate-semialdehyde dehydrogenase [NAD(P)+] activity
Aspect: molecular function
Evidence codes: IEA electronic annotation

Genes annotated directly (2):
- aldh5a1.L (aldehyde dehydrogenase 5 family member A1 L homeolog): enables, IEA
- aldh5a1.S (aldehyde dehydrogenase 5 family member A1 S homeolog): enables, IEA
